Disease: urinary system cancer
Species: Homo sapiens
Database: Rat Genome Database disease ontology annotations
Description: An organ system cancer that is located in the kidneys, ureteres, bladder or urethra.
Identifier: DOID:3996
Synonyms: cancer of the urinary tract; Cancer of Urinary Tract; Urinary Tract Cancer; urinary tract cancers; Urological Cancer; urological cancers
Parent terms: is a organ system cancer; is a urinary system disease; is a Urologic Neoplasms
Child terms with annotated genes: urinary bladder cancer (4862); kidney cancer (6743)
Further genes annotated only to more specific terms: 9025
Evidence codes: IAGP association of genotype and phenotype

Genes annotated directly (2):
- NQO1 (NAD(P)H quinone dehydrogenase 1): IAGP PMID:17619904
- WNT2 (Wnt family member 2): IAGP PMID:8064891
